Organism: Homo sapiens
Source: Enrichr library ENCODE Histone Modifications 2015
Set type: genes marked by a histone modification in a cell type, from ChIP-seq
Resource: http://genome.ucsc.edu/ENCODE/downloads.html

Genes (2000):
KDM1A, FANCI, ZNF577, MARS1, MRPL52, GLIPR1L1, GCC2, PIAS2, ZNF8, ARFIP2, SRP68, GEMIN6, LEMD2, ATPAF1, COPB2, LRP10, COA3, TIGD3, ATPSCKMT, ERBB2, PGLS, PPM1L, CHST11, CNOT4, PMF1,
ACTR8, FAM111B, RAC1, KLHL23, RHNO1, IL9R, EIF4G2, UPF3B, DNAAF5, ANO6, NCAPD3, HSPE1-MOB4, RHOC, POLRMT, NEDD9, LSG1, TMEM109, TTC27, MDH1B, ATG13, MIR638, RBM8A, SLC38A12, ENPP2, UTP20,
POLL, RBM4, RABEP1, TJAP1, ATG16L2, AMZ2, DCAF10, RIGI, HLTF, DNAAF10, OGFOD1, PSMB5, HAX1, SLC66A1, SWT1, OST4, MCF2L, FASTKD5, FAM13B, ST3GAL4, SPMIP4, FOXJ2, SPRING1, OSER1, PLCD3,
GLO1, ACE, PIH1D2, MRPS9, CCT8, SNHG20, RCE1, LOC100128822, VPS37B, CYB5D1, NDUFA12, QSER1, GTPBP8, NDUFB8, METTL27, IRAG1-AS1, SLC10A3, AP1AR, LOC286186, LOC729156, TMIGD1, ACTR10, ZNF121, LAMTOR4, CRY2,
LOC642852, CDK7, LOC387723, SERPINB5, CRK, CNNM3, ATP6V0B, STAM, TOMM20, SNX20, TMPO, TAF2, DROSHA, API5, CLK4, RIDA, CUL2, TLN1, AGBL3, HOMEZ, UBE2N, IKZF3, C2orf68, CTSG, DDIT4,
R3HCC1, DFFB, USE1, SLC39A14, WDR90, TRIM4, TMEM147, PFDN2, ARHGAP45, CLMN, SLX9, NEMP2, LOC100507240, UBE2R2, CENPU, MTHFD2, NAPA, DCUN1D5, WDR70, TNFRSF14, FAHD2A, DNAJC24, LTAP1, RRP15, TUBG1,
EFNA5, PRAF2, MYO18A, MCTS2, YIPF6, INPP5F, CFAP298, ARMCX5-GPRASP2, CRACR2A, NOPCHAP1, NUP188, TRMT44, ZNF317, RPL14, MLH1, PGAP1, CYB5R3, GOSR2, NUDT22, PHLPP1, AURKA, NTPCR, LOC148189, HARS1, CEP170,
SEC62, GHDC, ORC2, KTN1, RANGRF, SPATA4, ZNF528, PIN1, ZFAND5, TRERF1, ARHGAP17, RAB9B, FAM124A, ZNG1E, PEA15, SACK1D, NOP10, CCDC32, MAD2L1BP, ZBED5, FAU, SEC14L1, PQBP1, GBP3, PCYOX1,
NHLRC4, UBAP2L, HSPE1, PGPEP1, MIR210, CEBPZ, METTL22, PDK3, LOC730668, INCENP, TSLIG3B, MIR4523, FOXRED1, NDUFB3, ANKRD54, PRSS48, LOC100506963, DCXR, LOC100132273, FAM76A, VDAC3, INPP5J, TCP11L2, PRR29, VTI1A,
MAGEH1, PRH1-PRR4, CPSF1, SLC35F6, GATAD1, RNASEH1-DT, MTRF1, DCUN1D2, BTF3L4, NDUFA6, ZNF517, EEF1D, PLEKHM1P1, RABGAP1, UBB, ABI2, ARHGAP11A, CTSH, NDUFAF7, FRY, DYM, MIR4278, VPS37C, KBTBD6, S100B,
CAGE1, ACKR3, EXOSC4, SYF2, PRKRA, AMACR, CD3E, PCYT1A, AQR, VPS39, UBE2D1, SPEF2, TADA2A, APEH, ARL4D, MIR4754, DCAF11, MPHOSPH10, SRPRA, LENG8, ZNF16, RETREG3, KLRB1, NECAP2, IBA57,
SHFL, LSM3, ATP6AP1, DDX41, TRIM32, NARS2, MBNL3, PXN, FPGT, SUPT20H, MIF4GD, MRPL14, SETD1B, MYO9A, ICAM3, MIR4437, TFE3, SMARCAD1, LOC100506083, CENPH, UBA6, ANKFY1, ZNF32, POLA2, YIPF5,
LOC100131089, LMBRD2, PEPD, MYO1G, TUSC2, BYSL, AGFG2, COMMD3, MALT1, ERMP1, SMIM14, SMC4, KIF9, KIFC2, MKNK1, ZNF394, LZTR1, WDR37, SKP1, SMIM5, MTRR, IQGAP1, ZSWIM4, TXN2, DHRS7B,
ADCK2, GFM2, PDLIM7, DNMT3A, TAF3, PLD2, PGD, PPRC1, DUSP11, VPS33B, BKGD, ZNF808, PSTPIP1, PHYKPL, GUCY2EP, KRABD4, NUDCD3, ECHDC2, CPSF4, CALR3, LOC646903, WDSUB1, ATP1B3, NUP210, ABAT,
FAM221A, SYNJ2BP, ZNF827, SLTM, WASHC4, MAVS, KIF13B, MRPL20, ZNF76, ABCA3, KLHDC4, MAPK8IP3, CAB39, TMEM101, UFD1, PRKRIP1, HMBOX1, ZNF529, U2SURP, FANCF, CLIP1, REEP5, CRKL, LOC652276, LOC100128164,
KTN1-AS1, THADA, FKTN, TOP1MT, RAB21, ZNF579, RPL36A, DNAJC25, COQ9, MAPKBP1, MED17, RAD52, SLC39A6, ZNF749, PEMT, ZNF273, NSA2, RUNDC1, RIMKLA, ZFP62, SNX5, MYH9, MTG1, RFC4, ST3GAL2,
LOC100130231, PDCD2L, SLFN5, CDK11B, RBMX, ZNF615, CYB5R5, PRMT9, RAVER2, TMEM120A, SFXN4, TTTY11, REXO4, ZNF765, PTPN14, ACSL3, ZDHHC13, SMYD4, C2CD3, METTL4, LRRTM2, METTL2A, GAN, OSGEP, HDAC1,
TMEM87B, SUSD6, NARF, TMEM184B, DHDH, RINL, XYLT2, CNIH3, COX8A, ZNF84, TRAF1, AFMID, ZNF440, ARL2BP, NGLY1, RCAN3, SNRPB, ACO1, SZT2, EIF2B4, LOC100506474, NRROS, FBXL3, CERK, SASS6,
NAA40, JAK1, HRH2, ATG4D, ZNF566, ANKRD11, XPO4, ERN1, MICOS10-NBL1, ADGRA2, WAS, SMIM20, NDUFB5, TRIM37, CAND1, SNRPD1, RSPH14, POP1, RNF141, POGLUT3, DICER1, TMEM80, RMDN1, TEP1, EMC8,
DLEC1, PHRF1, TLCD3A, LOC645513, TMEM164, LTV1, FREM3, MTAP, SRSF9, HELZ2, MRPL17, SMG9, PIGQ, EMC7, NFATC2IP, BLOC1S2, CLTB, RAB1B, MRPS26, MXD3, ARRB1, NBAS, KIAA1191, LOC401074, MPV17,
ARMC1, ZNF658, OTUD6B, KIAA0930, PORCN, UBL5, SAE1, CEP104, SYNJ2BP-COX16, ACBD3, ZNF562, RAD51AP1, FTL, PHB2, MAP4K5, PLCXD2, RPL17-C18orf32, WDR55, ICMT, MTHFD2L, PDCL, APLF, ULK1, PRSS54, LCLAT1,
SEPTIN9, LOC100130992, ELOVL1, ZKSCAN3, LRRC61, INTS12, PHPT1, ZNF682, SPINK2, RWDD4, ZNF354A, TDP2, IRGQ, PDCD7, EMSY, BATF2, SLC52A2, EDEM3, KIF6, EIF5, PSMB2, LOC254128, STARD3, PPP2R1A, NAGA,
SPCS2, HDAC11, CASC3, ITGB3, CMSS1, LRRC8A, FNIP1, LITATS1, ORMDL1, AP5M1, TBC1D20, HARS2, LOC100130950, MED28, ZNF275, PCF11, NAGPA, NEDD4L, NDUFA10, RHOA, PPP2CA, SFPQ, POLR1E, ZBTB17, DNAJC9,
MARK4, RAPH1, NDUFA7, MDGA1, GPR63, SYNRG, DSTYK, DHX15, NEK11, IL4R, FAM32A, CCDC87, ATRN, C9orf72, LOC150197, COMMD3-BMI1, YWHAQ, PI4KB, FCHO1, RABGEF1, CD19, ME2, TRNT1, KPTN, DOLK,
ZNF571, DPH2, TSC22D4, SOCS4, ZNF506, CDC27, ZNF207, CSNK1D, ZFAND2B, WDR4, SNHG29, ARHGEF1, WDR36, MIR4651, CATSPERE, ANKDD1A, F3, ACSF2, RTN4IP1, NXF3, FAM120B, FAM149B1, FLJ43826, SBK1, LMNB2,
TRIP4, NDC80, PROSER2, MIR4707, TBL1X, ALG9, SLC31A2, SLC15A4, GYS1, DEPDC1B, PHLDA1, ROGDI, CUTC, FKBP15, TBL3, ZNF780B, ENDOV, COMTD1, BORCS8-MEF2B, SEC24B, RAB12, USP10, SLC39A1, FBXO42, TECPR2,
MC1R, EAF1, PRDM4, LACTB2, CHPF2, GAK, UBE2C, DDX51, TTLL4, ARAF, LOC100507266, TMEM18, COQ2, RNASEH1, EXOC5, RAD51, DACH1, RAB23, MDFI, FBXL6, C20orf96, TAPBPL, GNG5, PGAM5, ZNF91,
RSAD1, TSLIG3C, BBIP1, UBA7, TTF1, ALKBH4, TMEM234, MAP3K8, LOC100130691, ACADVL, PIK3R1, KYAT1, ZNF707, WDR3, FAM171B, PFKFB3, AVL9, CEP78, GTF3C5, ORC3, FLJ37035, ARHGAP31, AUNIP, ATP5MC3, LOC96610,
SNHG32, TIMM8B, DDX54, LOC646851, RPS20, MZT2A, MORN1, FBXL18, HGS, MED8, ZAP70, ARMC7, SEMA7A, HPS3, BORCS7, TXNL1, FECH, TSPYL4, RNF34, SLC16A5, LOC100286844, E2F6, SMAD6, MRPS25, SPAG4,
TMEM79, ITSN2, ISOC1, CRLF2, CDKN3, SDR39U1, SLC39A13, RAB30, SLC25A1, ATP6V0A2, MRPL12, USP18, GLMN, LOC253039, ACADSB, C4orf36, ANKRD20A5P, FAN1, ASCC3, EZH1, CHMP2B, XPC, SNX30, LOC729852, APEX1,
LOC100190939, RPF1, COQ7, CPSF7, TMBIM4, PIGX, EMC10, EIF2S2, PSMG3-AS1, CROCC, ALKBH1, SIKE1, MIPEP, LOC100130581, MPZL3, IARS2, PAK4, ZNF148, WAPL, SENP7, ERLIN1, MORN2, HTT, GDI1, MRM3,
ASAP3, DHFR2, UNC50, ENO2, PDIA3, LOC100289561, UQCRFS1, LOC286190, ARL1, G2E3, TGIF2, PRPF38B, ZFYVE16, SH2B1, FZD1, SDHAP3, LRRC46, ZXDC, HPDL, TYK2, SH3PXD2B, SLC20A1, GSTP1, MRE11, SARAF,
DCAF12, MDM4, ZRSR2, EFTUD2, SMAD4, CHMP3, ZSWIM3, DCDC1, SLC5A6, GPD1, MAX, TMA7, FAM86C1P, ABHD17B, KAT5, BNIP1, DPH7, BTBD1, ACTR5, TASP1, TMEM131, ZNF485, RUNX2, PLXNB2, PHKB,
MRPS30, LINC00426, TARS1, CBY2, PLA2G2C, KLHL18, ARL16, PDP2, LOC100505783, FAM81A, ZNF573, ZNF274, FBXO7, CREBZF, ACTR3B, FOXRED2, GALK2, EFR3B, PLS1, TRIM44, RHOT2, CXorf38, RPL36A-HNRNPH2, LOC100506668, JRK,
QARS, ACTA2, JAZF1-AS1, UTP14A, UBE2K, LOC439994, PSMD10, ZNF671, AGPS, ARFGEF1, PHF19, DUSP10, JMJD4, A1BG, SEPTIN1, ATL2, ZNF197, HNRNPLL, IQCH, OR1F2P, AHSA2P, FOXM1, NUP214, SMARCA5, QRSL1,
TEX9, HYCC2, POLR1H, ACP1, TRMT11, OGN, PILRB, ECH1, MBIP, HACD1, GGCT, SLC35A3, LIPT2, TRIM28, TTC28-AS1, NUP43, CHST7, DHFR, CEP95, GEMIN8P4, PITX1, PLCB3, EIF3A, SNHG15, CARS2,
BTN2A3P, C8orf76, ORC5, AFG2B, AKT1, PMS2, DBI, DNAJC18, ZNF593, GAMT, CYTH3, CTDSPL2, LMAN1, CDKN2C, DNAJC17, FBXW4, UBA6-DT, SLC16A1, RNF111, GRAMD1C, TICRR, AZIN2, CEP83, H6PD, DHRS1,
ZNF408, ENSA, ERCC6, ZNF777, TCTN1, HAUS6, MAN1B1, VPS26A, SSNA1, AGO3, EXOSC10, CARMIL3, GID8, RCOR1, CHAC2, GAS7, KHDRBS1, CACYBP, DYNC1LI1, WASH2P, ESD, ANAPC1, SCAMP5, DCK, FHIP2B,
RFFL, ZNF292, RBM15B, UBE2D3, RBM33, STK11IP, PISD, PSKH1, PSME4, EXOSC1, POLD1, ZNF442, GPATCH2L, SPATA7, SNHG6, FBXL9P, ZNF622, PRDX3, CHD8, PYCR2, MYO5A, KIF1C, TOM1L2, AMN1, ZNF493,
BABAM2, SRSF10, TLE5, LUC7L, EIF3J, GATD1, UBXN7, RAB8B, SF3A1, LOC257396, GATC, GATD3, SLC16A10, NDUFA5, TMEM117, BRD9, CLPTM1L, CENPA, ZDHHC21, HDDC3, KLHDC2, EXD2, WDR59, MMADHC, MIR3678,
DDX21, GSDMC, COASY, NEDD1, SV2A, RPRD1B, TAF1D, CMIP, BPNT1, ZNF382, SPATA20, HDAC10, SMC1A, RECQL4, NLRP1, UBAP1, MFSD6, DAD1, SLC17A5, CERS5, HSPBP1, MSH2, MPZL1, BIRC5, OR10R2,
NTHL1, DRAM2, MIR648, BMS1P4, GGCX, IDS, MOGS, MSANTD3, TRIP6, MAN2A1, EIF3L, VAPA, PPHLN1, ZCCHC17, APOBEC3C, PBRM1, DCTN1, PASK, ZNF841, NSDHL, OFD1, PLAU, SP110, TMEM258, UBR1,
TRAT1, CTSC, ERV3-1, UBE2V2, DDX47, MPPE1, FPGT-TNNI3K, NAA60, PTGER2, TSPAN7, MRPL9, MCEE, ZNF250, GPX1, ALDH4A1, NRM, NCSTN, ANO10, MIR3913-1, UBL4A, GLRX3, C2orf69, GDAP1, ZBTB4, ZFAND3,
HEATR6, NSUN2, FBXL20, EFCAB7, TDG, PMS2P3, POP4, TM2D3, BBS1, GFPT1, MIR632, RBM41, MSH6, UBAC2-AS1, SCRN3, ARRDC2, CEP76, PGS1, CPSF2, LOC100630923, NR6A1, MINDY4, METAP1D, B2M, DUSP5,
NDUFAF5, UAP1, TEX14, SLC38A2, NDUFS3, SERINC1, STAT1, SMARCAL1, PI16, ITCH, CCNT1, LPCAT1, CASP5, ZNF490, EPM2AIP1, CAND2, PLEKHH1, PPM1M, CDADC1, CCDC93, PUF60, COA5, GPN2, AKAP5, APAF1,
GPALPP1, PPIL1, TTYH2, SUSD4, TEX41, STARD13, FBXO6, KAZALD1, SLC25A10, ARHGEF18, CHTOP, NCOA5, SLC35E1, LOC645431, TAF1B, ATF7IP, MRPL49, PPP1R15B, CDK16, BCL2L13, THUMPD3, GGA1, OSCP1, TMEM41A, MTMR10,
PPP2CB, AP1B1, BABAM1, EME2, TOP3A, RNF224, TWF2, PNPT1, RHOG, TMUB2, PYROXD1, NDRG3, BIN1, PRPF18, SKA3, SNHG12, BOLA3-DT, CDCA7, RSPRY1, NME7, IVNS1ABP, BTN2A2, NKTR, CFAP57, UBA52,
CCSER2, PSMA6, BBS12, COX7B, ASTE1, PRDX4, ZMPSTE24, NUP54, TMEM184C, PTGR2, CCM2, SYNGR2, HAUS5, CNBP, NDUFS1, MDH2, KLF16, LMAN2L, APRT, SC5D, ARHGAP42, TMX3, PFDN5, SLC25A53, CKS1B,
MRPL27, AFG3L2, NEO1, PMEL, LRCH1, STRADA, PGAP3, CCDC167, RPS6KB1, TBL1XR1, SNRPG, CASC15, LOC147804, CYCS, RAP1B, LPCAT4, ELL3, DOLPP1, LTBP1, BUD23, MTIF2, NICOL1, TATDN1, UBE2L3, ERBB3,
PPFIA1, MIR4515, RCL1, TRIAP1, KBTBD4, HSPA9, WARS1, ABCF3, ZNF155, SREK1IP1, DIS3L2, RASA2, HEXA, LYAR, FUCA1, COG2, RAB11FIP3, PPP2R5D, RELL2, CIRBP, GDI2, AGL, ANKRD52, DDX31, WDR41,
ZBTB6, HERC3, RABGAP1L, PRC1, MBTPS2, LOC283104, EID2B, ASB13, RCBTB2, NR2C2AP, RSRP1, ARMH4, LOC100271836, MRPL33, RSL1D1, PCDHB9, ZDHHC3, HYKK, FLVCR1-DT, NDUFB7, PDAP1, GMPPA, SLC35H1, MIR4653, BOLA1,
SLC37A4, PMVK, MPRIP, VPS51, TBC1D7, POLR2J3, CEP72, SLC38A9, ZSWIM5, CCDC138, SRP72, FGF16, NAP1L4, ASB3, ALG14, PPP2R3C, PKN2, SYAP1, FOS, CLPX, HECTD4, HDDC2, MSI2, ZNF546, TMEM169,
PUDP, UBOX5, ARIH1, BORCS7-ASMT, CTNS, RPL15, ZBTB49, QRICH1, FCF1, CHKA, ZNF774, BORCS8, ALS2, SNX14, SEC61A2, TMEM175, SAT1, IPO11, ICAM2, TM9SF1, MRPL43, PEBP1, CD274, LINC01193, ECHDC1,
MTR, SIRT2, RIF1, TMEM86A, MYORG, FAM185A, THAP6, NT5C, CEP290, AP2B1, B3GNT2, CLK1, KIF2C, ITLN2, EIF5A, RNF168, MIR658, NOC3L, CIAPIN1, NAT14, TCEAL3, PLAGL2, COX4I1, RTF1, PDIA4,
THAP4, ZNF280A, CBY1, TMED9, TBC1D31, ERI1, DNASE2, COA4, KIF14, PLEKHM2, TYW5, ZFP36, KIF1B, GET3, TSPAN3, TMEM253, SMIM15, ANAPC2, KCTD3, PCK2, RPUSD4, ZNF445, PTER, GNPTG, LOC440288,
DHX38, GOLGA4, PARP3, KIAA0513, AKAP8L, FAH, CLK2, SNAPC3, WDR26, CENPM, TTC17, CDC42EP3, ZNF696, PDCD2, ANKRD50, UNC119, BCR, CPPED1, IRAK1, SMIM13, RICTOR, ARHGAP33, ATXN7L1, IFI27L1, SIRAL1,
ARID4B, MTCP1, ATXN7L3B, RCC2, GLMP, TM9SF3, OAS1, RMDN3, TSEN15, FBN1, AP2A2, KPNA6, SESN2, NUP35, MMS19, INTS14, UQCRC1, UBE3C, SLC25A29, SLC27A1, TTC38, SLC25A44, KDM5C, DUSP16, NUMBL,
ACAD10, IFIT3, WDR48, PCAT4, FAM167A, ZNF391, CLASRP, ZNF283, MYL6, ZBTB42, LAGE3, TRIP13, WDR86, G6PC3, CD37, METTL6, MLF2, BORA, SENP6, RPL17, ARPC2, NCOA7, ARB2BP, KIAA0319, GUCY1A1,
TSR2, HIKESHI, STX3, SMIM12, MRNIP, TCEAL9, NUF2, TMEM138, GALE, ERMAP, ZNF836, STX7, LOC148413, REV3L, REEP4, CFAP97, ZSWIM8, DTNBP1, LOC100240735, TMED3, RELCH, MTDH, ZNF761, TMEM139, KDM2A,
GADD45GIP1, TMEM170A, SSB, LOC100287015, TIAL1, LOC374443, CCDC12, NLRC3, RNF169, RPP38, TMEM127, DRAP1, FBXO4, PIP4K2A, ASB6, BBS9, B3GALNT2, MICOS10, TECR, CLCN7, HDAC5, MRPL24, RBM12B, LRIF1, HDLBP,
PAIP1, LOC285972, RBM43, E4F1, FMNL3, PHIP, PTPRU, NOS1AP, SNORA78, PITHD1, MAP7D1, EIF4G1, SGO2, TOMM22, NDUFB10, FBXO45, ZSCAN12P1, EDRF1, MIMS1, TMEM161A, ZNF142, BTBD6, UPF1, GRINA, CORO2A,
LOC100506804, BRWD1, TPRA1, CCNB1IP1, NRBF2, APBB1, SHCBP1, LOC440356, OSGEPL1, PBDC1, C19orf12, PUS7L, MIS18A, PROCA1, MOAP1, ECD, PPARA, GTSE1-DT, YIPF2, HIVEP2, ZNF221, ATR, SLC25A5, SLCO4A1, ID1,
TIMM10B, RPL38, DPH3, RANBP9, ZNG1C, SAP30BP, HIPK3, NIN, CMC4, POLR3K, MYSM1, WIPI2, CAPN10, TADA2B, COG6, CDK11A, SLC39A8, AAGAB, KCNK6, DENR, VPS41, STUB1, UBLCP1, NPPC, LRWD1,
ADAM17, ZDHHC7, ATP5F1B, DLL1, C11ORF48, SSRP1, ZNF843, EPHX1, ZNF350, PLEKHA8P1, SLC7A6OS, ZNF787, SETX, LRRC27, COPG2, FYCO1, WTAP, PRKD2, ZNF709, SYCE2, CREG1, CEP164, LIPT1, GGT7, CENPK,
DELE1, OAF, GNPDA2, ACLY, ZSCAN26, MRPS27, CPAP, PCMTD1, SLA2, IK, MPHOSPH6, C6orf52, ITM2C, DDO, LOC728554, ALG8, UBXN1, ZNHIT1, HNRNPDL, ULK3, LEPROT, CHD2, RCHY1, C10orf88, STARD7,
LOC100505681, ZNF627, SPATA2L, SLC75A1, ANXA1, TRMT1L, BAG5, CARINH, AGPAT4, FNBP1L, TMEM214, SLC10A7, SDHAF4, PNRC1, CXXC1, LOC648691, IGF1R, ZBP1, GOT1, NIT2, IVD, ATP5F1C, ZCCHC7, PCYOX1L, ZNF441,
SAC3D1, EIF4ENIF1, MXD1, APBB3, POLR2C, DNAJC25-GNG10, TMEM268, TRMT10B, VPS13B, RAB2B, PLEKHJ1, LUC7L3, STAG3L4, CHLSN, XRN1, SAR1B, AP1M1, AGO1, PTPDC1, VEZT, TMEM71, ZNF70, WDR20, RRAGA, SAP30L,
TSLIG3A, SHKBP1, ASPH, FADD, ZNF321P, FAM151B, RLF, ZFHX2, NIBAN3, KLF13, ANKRD44, MVK, TSG101, C1QBP, ZBED8, EPDR1, ABCD1, ARPC1A, PDE8A, DPY19L3, DHX33, TMEM185B, UCHL5, CNOT7, DHDDS,
TARS2, SRRT, DAAM1, CSKMT, CARD8, LOC100130451, ANXA9, ERCC1, ZNF212, GNPNAT1, LOC100288846, ALG12, MIOS, STAT5B, WDR54, CCDC59, PLEKHA2, TNPO3, FASTKD3, ASH2L, LOC100289361, PSMD9, FSD1L, CTNNB1, CDCA5,
ZNF480, MROCKI, INTS1, ZNF252P, SMU1, POLR3H, POU2F1, TLE2, TBCA, NAPG, ABHD5, BDNF-AS, ACACA, SCRN2, CD2BP2, TUBGCP3, C1D, UBE3A, LOC100287042, NDUFA2, RGS18, CYFIP2, FOXN2, BTD, CLYBL,
PTPN23, CDC25C, PI4K2A, EPHB6, ATG4A, MED27, ERCC6L, LTBP3, SNX15, OTULIN, NDUFS7, EMC1, NQO1, LOC100128292, DMTF1, STIL, PSMG3, C9orf78, SCFD1, PPP1R37, SETDB2, SMS, FEN1, NTNG2, CSTF1,
TRMT6, FBXW5, DEDD, MRFAP1, TRMT2B, PSMD11, GPSM1, SCD, PSMD8, BRAF, CNOT11, SPSB2, PLAG1, ACTR2, RANBP6, CDH2, RYBP, NPM3, ZNF677, CCNC, LOC100294362, LINC00051, LOC100507246, OLMALINC, IPCEF1,
LOC144486, ZFAND1, FAM171A1, AK8, RNF4, RANBP3, TOPBP1, ZSCAN22, SLC25A12, CIRSR, NOL10, AREL1, UBR4, TMUB1, BLZF1, ZBTB37, DDX60, TESK2, RPS8, TPD52, LOC100132707, ZSCAN30, CPVL, DIS3, REPS1,
LOC375190, SSU72, CMPK1, RNF121, DPYD, GEN1, SWI5, GJA1, SLIRP, KIAA1549, IFT54, FAABTP, ERG28, REEP2, STXBP3, ZWINT, LRRIQ3, NR1H2, NDUFA3, NAPB, RCAN3AS, RPL6, SRSF7, NPLOC4, DPCD,
PI4KA, RPS6KA3, CAMLG, CEP135, COX10, CKAP5, ACAP2, PCSK7, ZNF660, DCAF17, RALA, FXYD5, INTS7, LTO1, ZDHHC23, KCTD17, NUTM1, XPOT, RGS16, SLC25A11, TMEM106A, ARL5B, LACTB, KCTD5, YWHAG,
BBC3, MYCL, LOC387895, TMEM229B, EIF2AK1, TMEM9B, STX18, SPPL2B, VAMP4, NBEAL2, PKMYT1, FNDC11, VPS33A, WDHD1, PPP3CB, TIMM44, BOLA3, RELT, ZNF284, TIRAP, AKIRIN1, DANCR, OS9, VPS37A, MDN1,
TSC22D2, MAFG-AS1, ARAP1, NBPF3, PM20D2, GPAT4, SRGN, LYSMD4, CSTB, DDX24, PLBD2, ELOF1, NAT10, EFHD2, ITSN1, NIT1, CCNF, ZNF281, CPTP, BIRC2, KLC1, KMT5A, LOC728084, THOC6, WDR1,
SENP5, RRP36, RPS15A, MYNN, SUPT5H, ARL6IP1, RAB33B, PMF1-BGLAP, CREG2, FYRD1, GSEC, CKAP4, GNAO1-AS1, HERPUD2, RPS4Y1, PPP5C, COG4, CD80, CIAO3, TMEM203, PET117, STARD9, DPF3, EHMT1, SERPINB1,
CHUK, YBEY, SAYSD1, SNORA57, UXS1, ENDOG, CCDC83, TMEM185A, MRPL23, DCAF15, LOC100505478, ARHGAP4, CCDC66, ANXA2P2, PSMC3IP, SURF6, TRIM33, UVRAG, HEXA-AS1, EAF2, TMEM8B, MRTO4, DNPH1, CAMKMT, PRXL2B,
MARK3, NDUFB9, PDCD11, SURF4, EIF3I, UXT, SEC24A, ZNF519, MCM2, PDXP, KCNA2, SPATA24, LSM7, MAPK1IP1L, GCNT2, RABAC1, AGFG1, PCCA, POLR2J, ZNF143, NEK1, USP35, FADS2, IL1RAP, VCF1

Set: H2AFZ T-cell acute lymphoblastic leukemia hg19
